# glucose sensor activity

Organism: Canis lupus familiaris
Source: Gene Ontology annotations
Aspect: molecular function
Evidence codes: IBA biological aspect of ancestor

Binding to and responding, e.g. by conformational change, to changes in the cellular level of glucose.

Genes annotated directly (1):
- GCKR (glucokinase regulator): enables, IBA

Identifier: GO:0141089
Synonyms: glucose sensing activity
Parent terms: is a molecular sensor activity
